GOCC_HEMOGLOBIN_COMPLEX
Mus musculus, MSigDB 2026.2.Mm, GO cellular component

hemoglobin complex

Exact source: GO:0005833

Members (8):
- Hba-a1 (hemoglobin alpha, adult chain 1)
- Hba-x (hemoglobin X, alpha-like embryonic chain in Hba complex)
- Hbb-y (hemoglobin Y, beta-like embryonic chain)
- Hbb-bh1 (hemoglobin Z, beta-like embryonic chain)
- Hbb-bh2 (hemoglobin beta, bh2)
- Hbq1a (hemoglobin, theta 1A)
- Hbq1b (hemoglobin, theta 1B)
- Hbb-bs (hemoglobin, beta adult s chain)
